behavioral response to nutrient
Homo sapiens, Gene Ontology annotations

Any process that results in a change in the behavior of an organism as a result of a nutrient stimulus.

Identifier: GO:0051780
Synonyms: behavioural response to nutrient
Parent terms: is a behavior; part of response to nutrient
Aspect: biological process
Evidence codes: IEA electronic annotation

Genes annotated directly (1):
- SLC16A1 (solute carrier family 16 member 1): involved in, IEA
